# oxyphilic adenoma

Organism: Mus musculus
Source: Alliance of Genome Resources disease annotations
Evidence codes: IEA electronic annotation

A usually benign glandular tumor composed of oxyphil cells, large cells with small irregular nuclei and dense acidophilic granules due to the presence of abundant MITOCHONDRIA. Oxyphil cells, also known as oncocytes, are found in oncocytomas of the kidney, salivary glands, and endocrine glands. In the thyroid gland, oxyphil cells are known as Hurthle cells and Askanazy cells.

Associated genes (1):
- Kit (Kit proto-oncogene receptor tyrosine kinase): marker via orthology, IEA based on KIT (Hsa)

Identifier: DOID:5389
Synonyms: follicular adenoma, oxyphilic cell; Huerthle cell tumor; Hurthle Cell Tumor; oncocytoma
Parent terms: is a endocrine organ benign neoplasm; is a adenoma
